Organism: Homo sapiens
Source: Harmonizome dataset DGIdb Drug Targets 2026
Set type: drug
Association: protein-drug associations by data aggregation and curation
Measurement: association by data aggregation

Genes (8):
- BRDT (bromodomain testis associated)
- FBXW7 (F-box and WD repeat domain containing 7)
- MYCN (MYCN proto-oncogene, bHLH transcription factor)
- DNER (delta/notch like EGF repeat containing)
- BRD3 (bromodomain containing 3)
- BRD2 (bromodomain containing 2)
- KMT2A (lysine methyltransferase 2A)
- BRD4 (bromodomain containing 4)

Gene list: BIRABRESIB
Link: https://dgidb.org/results?searchType=drug&searchTerms=BIRABRESIB
